# AHRR

Organism: Homo sapiens
Source: miEAA, miRTarBase mature

microRNAs (4):
hsa-miR-124-3p, hsa-miR-125b-5p, hsa-miR-18a-5p, hsa-miR-26a-5p
